Organism: Homo sapiens
Source: Harmonizome dataset GO Biological Process Annotations 2015
Set type: biological process

Genes (102):
- SOCS6 (suppressor of cytokine signaling 6)
- VSIG4 (V-set and immunoglobulin domain containing 4)
- PDCD1LG2 (programmed cell death 1 ligand 2)
- INHBA (inhibin subunit beta A)
- FOXP3 (forkhead box P3)
- CD74 (CD74 molecule)
- IL2 (interleukin 2)
- INHA (inhibin subunit alpha)
- PGLYRP3 (peptidoglycan recognition protein 3)
- GLMN (glomulin)
- CBLB (Cbl proto-oncogene B)
- SAMSN1 (SAM domain, SH3 domain and nuclear localization signals 1)
- LAG3 (lymphocyte activating 3)
- PRDM1 (PR/SET domain 1)
- PTPN22 (protein tyrosine phosphatase non-receptor type 22)
- LILRB1 (leukocyte immunoglobulin like receptor B1)
- IFNA2 (interferon alpha 2)
- LAX1 (lymphocyte transmembrane adaptor 1)
- HMGB3 (high mobility group box 3)
- TIGIT (T cell immunoreceptor with Ig and ITIM domains)
- TNFAIP3 (TNF alpha induced protein 3)
- ID2 (inhibitor of DNA binding 2)
- TYRO3 (TYRO3 protein tyrosine kinase)
- AXL (AXL receptor tyrosine kinase)
- CYLD (CYLD lysine 63 deubiquitinase)
- ITCH (itchy E3 ubiquitin protein ligase)
- PAWR (pro-apoptotic WT1 regulator)
- CD276 (CD276 molecule)
- FBXO7 (F-box protein 7)
- SCGB1A1 (secretoglobin family 1A member 1)
- NDFIP1 (Nedd4 family interacting protein 1)
- PGLYRP1 (peptidoglycan recognition protein 1)
- PTPN6 (protein tyrosine phosphatase non-receptor type 6)
- PGLYRP4 (peptidoglycan recognition protein 4)
- ERBB2 (erb-b2 receptor tyrosine kinase 2)
- LYN (LYN proto-oncogene, Src family tyrosine kinase)
- HLA-G (major histocompatibility complex, class I, G)
- NFKBID (NFKB inhibitor delta)
- LST1 (leukocyte specific transcript 1)
- THOC1 (THO complex subunit 1)
- RC3H1 (ring finger and CCCH-type domains 1)
- CASP3 (caspase 3)
- CD300A (CD300a molecule)
- LGALS3 (galectin 3)
- DUSP3 (dual specificity phosphatase 3)
- VSIR (V-set immunoregulatory receptor)
- JAK3 (Janus kinase 3)
- SHH (sonic hedgehog signaling molecule)
- CD274 (CD274 molecule)
- IRF1 (interferon regulatory factor 1)
- MNDA (myeloid cell nuclear differentiation antigen)
- XCL1 (X-C motif chemokine ligand 1)
- NRARP (NOTCH regulated ankyrin repeat protein)
- PDE5A (phosphodiesterase 5A)
- BTLA (B and T lymphocyte associated)
- SLA2 (Src like adaptor 2)
- PGLYRP2 (peptidoglycan recognition protein 2)
- CTLA4 (cytotoxic T-lymphocyte associated protein 4)
- VTCN1 (V-set domain containing T cell activation inhibitor 1)
- TGFB1 (transforming growth factor beta 1)
- IL20RB (interleukin 20 receptor subunit beta)
- SFTPD (surfactant protein D)
- SOCS5 (suppressor of cytokine signaling 5)
- DTX1 (deltex E3 ubiquitin ligase 1)
- ATM (ATM serine/threonine kinase)
- GLI3 (GLI family zinc finger 3)
- IL10 (interleukin 10)
- PTPN2 (protein tyrosine phosphatase non-receptor type 2)
- FOXJ1 (forkhead box J1)
- SFRP1 (secreted frizzled related protein 1)
- CEBPB (CCAAT enhancer binding protein beta)
- IHH (Indian hedgehog signaling molecule)
- GAL (galanin and GMAP prepropeptide)
- ZC3H8 (zinc finger CCCH-type containing 8)
- BMP4 (bone morphogenetic protein 4)
- LRRC32 (leucine rich repeat containing 32)
- HLX (H2.0 like homeobox)
- TNFSF4 (TNF superfamily member 4)
- IL4R (interleukin 4 receptor)
- PAG1 (phosphoprotein membrane anchor with glycosphingolipid microdomains 1)
- SOX11 (SRY-box transcription factor 11)
- PRNP (prion protein (Kanno blood group))
- BCL6 (BCL6 transcription repressor)
- MERTK (MER proto-oncogene, tyrosine kinase)
- IL4 (interleukin 4)
- TBC1D10C (TBC1 domain family member 10C)
- FAS (Fas cell surface death receptor)
- IDO1 (indoleamine 2,3-dioxygenase 1)
- TNFRSF13B (TNF receptor superfamily member 13B)
- TIPE2 (TNF alpha induced protein 8 like 2)
- BANK1 (B cell scaffold protein with ankyrin repeats 1)
- RHBDD3 (rhomboid domain containing 3)
- IFNB1 (interferon beta 1)
- TNFRSF14 (TNF receptor superfamily member 14)
- MICA (MHC class I polypeptide-related sequence A)
- IFNL1 (interferon lambda 1)
- FLT3 (fms related receptor tyrosine kinase 3)
- TNFRSF21 (TNF receptor superfamily member 21)
- PELI1 (pellino E3 ubiquitin protein ligase 1)
- IL2RA (interleukin 2 receptor subunit alpha)
- DLG1 (discs large MAGUK scaffold protein 1)
- BTN2A2 (butyrophilin subfamily 2 member A2)

Gene list: negative regulation of lymphocyte activation
Any process that stops, prevents, or reduces the frequency, rate or extent of lymphocyte activation. (Gene Ontology, GO_0051250)
Link: http://amigo.geneontology.org/amigo/term/GO:0051250
